Organism: Mus musculus
Source: Alliance of Genome Resources curated wild-type expression (part 9 of 11)
Aspect: anatomical structure
Further genes annotated only to more specific terms: 519

Genes expressed here, continued:
- Prex1: (TS25, RNA in situ) PMID:15858067; (TS28, RNA in situ) PMID:15858067; 2 more
- Prickle1: (TS28, RT-PCR) PMID:17868671; (TS25, RNA in situ) PMID:16487141
- Prickle2: (TS25, RNA in situ) PMID:16487141; (TS28, RT-PCR) PMID:17868671
- Prim1 (DNA primase, p49 subunit): (TS22, RNA in situ) PMID:14681479
- Primpol: (TS28, knock-in reporter) PMID:24194600
- Prkaa1: (TS28, immunohistochemistry) PMID:10098881
- Prkaa2: (TS28, immunohistochemistry) PMID:10098881
- Prkab1: (TS28, RNA in situ) PMID:15226823; (TS28, knock-in reporter) PMID:24194600
- Prkab2: (TS28, knock-in reporter) PMID:24194600; (TS28, immunohistochemistry) PMID:10098881
- Prkaca (protein kinase, cAMP dependent, catalytic, alpha): (TS28, RT-PCR); (TS22, RNA in situ) PMID:14681479
- Prkacb: (TS28, RT-PCR)
- Prkag1: (TS28, immunohistochemistry) PMID:10098881
- Prkag2: (TS22, RNA in situ) PMID:14681479; (TS28, immunohistochemistry) PMID:10098881
- Prkar1b: (TS28, RNA in situ) PMID:16602821; (TS28, RT-PCR); 3 more
- Prkar2a: (TS28, RT-PCR)
- Prkar2b (protein kinase, cAMP dependent regulatory, type II beta): (TS23, RNA in situ) PMID:16602821; (TS28, RNA in situ) PMID:16602821
- Prkca: (TS28, RT-PCR); (TS22, RNA in situ) PMID:14681479
- Prkcb: (TS23, RNA in situ) PMID:16602821; (TS28, RNA in situ) PMID:16602821
- Prkcd: (TS28, northern) PMID:1477958; (TS28, RT-PCR); 2 more
- Prkcg: (TS26, RT-PCR) PMID:18603407; (TS28, RT-PCR) PMID:18603407; 2 more
- Prkch (protein kinase C, eta): (TS28, RT-PCR)
- Prkci: (TS22, RNA in situ) PMID:16931174; (TS28, RNA in situ) PMID:15226823; 1 more
- Prkcq: (TS28, knock-in reporter) PMID:24194600; (TS28, RT-PCR); 1 more
- Prkcsh: (TS28, knock-in reporter) PMID:24194600
- Prkcz (protein kinase C, zeta): (TS28, RT-PCR); (TS23, RNA in situ) PMID:16602821; 2 more
- Prkd1: (TS26, RNA in situ) PMID:16377259; (TS28, RT-PCR)
- Prkd2: (TS26, RNA in situ) PMID:16377259
- Prkd3: (TS26, RNA in situ) PMID:16377259; (TS22, RNA in situ) PMID:16377259; 2 more
- Prkg1: (TS28, knock-in reporter) PMID:24194600
- Prkn: (TS28, western) PMID:11675120; (TS23, RNA in situ) PMID:16602821; 1 more
- Prkx: (TS28, RNA in situ) PMID:10729225
- Prlr: (TS28, RT-PCR)
- Prmt1: (TS28, northern) PMID:10848611; (TS28, RT-PCR) PMID:10848611
- Prmt2: (TS22, RNA in situ) PMID:14681479; (TS22, RNA in situ) PMID:12466854
- Prmt3: (TS23, RNA in situ) PMID:16602821; (TS28, RNA in situ) PMID:16602821
- Prmt6: (TS28, western) PMID:30232013
- Prmt7 (protein arginine N-methyltransferase 7): (TS28, RNA in situ) PMID:15226823
- Prmt8: (TS27, immunohistochemistry) PMID:19576965; (TS28, immunohistochemistry) PMID:19576965
- Prnd: (TS28, immunohistochemistry) PMID:32895288
- Prnp: (TS28, RNA in situ) PMID:16602821; (TS23, RNA in situ) PMID:16602821
- Prodh: (TS28, RT-PCR) PMID:14614146; (TS28, knock-in reporter) PMID:24194600; 2 more
- Prokr1: (TS28, knock-in reporter) PMID:24194600
- Prom1: (TS28, knock-in reporter) PMID:19718438
- Prom2: (TS28, knock-in reporter) PMID:24194600
- Prox1: (TS23, RNA in situ) PMID:16602821; (TS21, RT-PCR) PMID:28560839; 1 more
- Prpf18: (TS28, RT-PCR) PMID:30995482; (TS28, knock-in reporter) PMID:24194600
- Prpf40a (pre-mRNA processing factor 40A): (TS23, RNA in situ) PMID:16602821; (TS22, RNA in situ) PMID:14681479; 1 more
- Prpf6: (TS28, knock-in reporter) PMID:24194600
- Prps1: (TS28, RNA in situ) PMID:16602821; (TS23, RNA in situ) PMID:16602821
- Prps2: (TS23, RNA in situ) PMID:16602821; (TS28, RNA in situ) PMID:16602821
- Prr12: (TS23, RNA in situ) PMID:16602821; (TS28, RNA in situ) PMID:16602821
- Prr15l: (TS28, knock-in reporter) PMID:24194600
- Prr35: (TS28, knock-in reporter) PMID:24194600
- Prrt2: (TS23, RT-PCR) PMID:32891704; (TS27, RT-PCR) PMID:32891704; 3 more
- Prss12: (TS28, knock-in reporter)
- Prss8: (TS28, RT-PCR) PMID:20152175
- Prune1: (TS28, RNA in situ) PMID:16602821; (TS21, RNA in situ) PMID:17033939; 3 more
- Psap: (TS25, immunohistochemistry) PMID:15469878; (TS22, RNA in situ) PMID:14681479; 4 more
- Psat1: (TS28, RT-PCR) PMID:27163549; (TS22, RNA in situ) PMID:14681479
- Psd2: (TS28, western) PMID:15836626; (TS26, RNA in situ) PMID:15836626; 2 more
- Psd3: (TS26, RNA in situ) PMID:16707115; (TS28, RNA in situ) PMID:15226823
- Psen1: (TS28, RNA in situ) PMID:16602821; (TS23, RNA in situ) PMID:16602821; 2 more
- Psen2: (TS23, RNA in situ) PMID:16602821; (TS28, RNA in situ) PMID:16602821
- Pskh1: (TS28, knock-in reporter) PMID:24194600
- Psma6: (TS28, RNA in situ) PMID:16602821; (TS23, RNA in situ) PMID:16602821
- Psmb1: (TS28, RNA in situ) PMID:16602821; (TS23, RNA in situ) PMID:16602821
- Psmc1: (TS28, RT-PCR)
- Psmc3: (TS22, RNA in situ) PMID:14681479
- Psmc6: (TS28, knock-in reporter) PMID:24194600
- Psmd11 (proteasome (prosome, macropain) 26S subunit, non-ATPase, 11): (TS28, RNA in situ) PMID:15226823
- Psmd5: (TS28, knock-in reporter) PMID:24194600
- Psme1: (TS28, knock-in reporter) PMID:24194600
- Psmg1: (TS28, knock-in reporter) PMID:24194600; (TS22, RNA in situ) PMID:12466854; 2 more
- Psph: (TS28, knock-in reporter) PMID:24194600
- Ptbp2: (TS27, RNA in situ) PMID:11231079; (TS28, RNA in situ) PMID:11231079; 1 more
- Ptcd3: (TS28, knock-in reporter) PMID:24194600
- Ptch1 (patched 1): (TS27, RNA in situ) PMID:30044992; (TS21, RT-PCR) PMID:28560839; 2 more
- Ptch2: (TS28, RNA in situ) PMID:16602821; (TS28, knock-in reporter); 3 more
- Ptchd1: (TS28, RT-PCR) PMID:28416808
- Ptdss1: (TS22, RNA in situ) PMID:14681479
- Pten: (TS23, RNA in situ) PMID:16602821; (TS28, RNA in situ) PMID:16602821
- Ptf1a: (TS25, immunohistochemistry) PMID:20004188; (TS28, RNA in situ) PMID:16602821; 3 more
- Ptgdr: (TS28, RT-PCR)
- Ptger1 (prostaglandin E receptor 1 (subtype EP1)): (TS28, RT-PCR)
- Ptger2: (TS28, RT-PCR)
- Ptger3: (TS28, RT-PCR)
- Ptger4: (TS28, RNA in situ) PMID:16602821; (TS23, RNA in situ) PMID:16602821
- Ptgs1: (TS22, RNA in situ) PMID:14681479
- Ptk2: (TS28, RT-PCR); (TS28, RNA in situ) PMID:15226823
- Ptma: (TS28, RNA in situ) PMID:16602821; (TS28, knock-in reporter) PMID:24194600; 2 more
- Ptms: (TS28, knock-in reporter) PMID:24194600
- Ptn: (TS28, RT-PCR); (TS28, RNA in situ) PMID:16602821; 1 more
- Ptp4a1: (TS26, RNA in situ) PMID:10194868; (TS22, RNA in situ) PMID:10194868; 2 more
- Ptpdc1: (TS28, knock-in reporter) PMID:24194600
- Ptpn11 (protein tyrosine phosphatase, non-receptor type 11): (TS28, RT-PCR)
- Ptpn18: (TS28, RT-PCR)
- Ptpn23 (protein tyrosine phosphatase, non-receptor type 23): (TS24, knock-in reporter) PMID:19378249
- Ptpn5: (TS23, RNA in situ) PMID:16602821; (TS28, RNA in situ) PMID:16602821
- Ptprd: (TS22, RNA in situ) PMID:14681479; (TS28, western) PMID:27026654
- Ptprg: (TS28, RNA in situ) PMID:16602821; (TS23, RNA in situ) PMID:16602821
- Ptprk: (TS23, RNA in situ) PMID:16602821; (TS28, RNA in situ) PMID:16602821
- Ptprm: (TS28, RT-PCR) PMID:30995482; (TS22, RNA in situ) PMID:14681479
- Ptpro: (TS28, RT-PCR); (TS28, knock-in reporter)
- Ptprr: (TS28, RNA in situ) PMID:15226823
- Ptprs (protein tyrosine phosphatase receptor type S): (TS28, northern) PMID:7529177; (TS23, RNA in situ) PMID:16602821; 3 more
- Ptprt: (TS22, RNA in situ) PMID:14681479; (TS22, RNA in situ) PMID:17953485
- Ptpru: (TS28, knock-in reporter) PMID:24194600; (TS22, RNA in situ) PMID:14681479
- Ptprz1: (TS23, RNA in situ) PMID:16602821; (TS28, knock-in reporter) PMID:9655611; 1 more
- Pts: (TS28, knock-in reporter) PMID:24194600; (TS28, RNA in situ) PMID:16602821; 1 more
- Pttg1: (TS28, RNA in situ) PMID:16602821; (TS23, RNA in situ) PMID:16602821
- Pttg1ip: (TS22, RNA in situ) PMID:12466854; (TS22, RNA in situ) PMID:14681479
- Pum2: (TS28, knock-in reporter) PMID:24194600
- Pvalb: (TS28, immunohistochemistry) PMID:21592321; (TS28, immunohistochemistry) PMID:19621438; 8 more
- Pwp2: (TS22, RNA in situ) PMID:12466854
- Pygb: (TS28, RNA in situ) PMID:16602821; (TS23, RNA in situ) PMID:16602821
- Pygo2: (TS28, knock-in reporter) PMID:24194600
- Pyroxd1: (TS23, RNA in situ) PMID:16602821; (TS28, RNA in situ) PMID:16602821
- Qars1: (TS22, RNA in situ) PMID:14681479
- Qpct (glutaminyl-peptide cyclotransferase (glutaminyl cyclase)): (TS22, RNA in situ) PMID:14681479
- Qsox1: (TS28, western) PMID:18034316
- R3hcc1l: (TS28, knock-in reporter) PMID:24194600
- R3hdm1: (TS28, knock-in reporter) PMID:24194600
- Rab11fip5: (TS28, knock-in reporter) PMID:24194600
- Rab18: (TS28, RNA in situ) PMID:16602821; (TS23, RNA in situ) PMID:16602821
- Rab23: (TS28, knock-in reporter) PMID:24194600; (TS23, RNA in situ) PMID:16602821; 1 more
- Rab24: (TS28, knock-in reporter) PMID:24194600
- Rab27b: (TS28, knock-in reporter) PMID:24194600
- Rab31: (TS28, immunohistochemistry) PMID:19725050
- Rab34: (TS28, knock-in reporter) PMID:24194600
- Rab36 (RAB36, member RAS oncogene family): (TS28, knock-in reporter) PMID:24194600
- Rab3c: (TS28, knock-in reporter) PMID:24194600; (TS23, RNA in situ) PMID:11573517
- Rab3gap1: (TS28, RNA in situ) PMID:15226823
- Rab3ip: (TS28, knock-in reporter) PMID:24194600
- Rab40c: (TS28, knock-in reporter) PMID:24194600
- Rab4a: (TS28, knock-in reporter) PMID:24194600
- Rab5b: (TS23, RNA in situ) PMID:16602821; (TS28, RNA in situ) PMID:16602821
- Rabac1: (TS28, knock-in reporter) PMID:24194600
- Rabl2: (TS28, knock-in reporter) PMID:24194600
- Rabl6 (RAB, member RAS oncogene family-like 6): (TS28, knock-in reporter) PMID:24194600
- Rac1: (TS23, RNA in situ) PMID:16602821; (TS28, RNA in situ) PMID:16602821
- Racgap1: (TS28, knock-in reporter) PMID:11287179; (TS28, RNA in situ) PMID:15226823
- Rack1: (TS26, RNA in situ) PMID:16414032
- Rad1: (TS28, knock-in reporter) PMID:24194600
- Rad21: (TS22, RNA in situ) PMID:14681479; (TS28, RT-PCR)
- Rad21l: (TS28, knock-in reporter) PMID:24194600
- Rad54b (RAD54 homolog B (S. cerevisiae)): (TS22, RNA in situ) PMID:14681479
- Raf1: (TS28, northern) PMID:1690378; (TS28, RT-PCR) PMID:12133899
- Rai1: (TS23, RNA in situ) PMID:16602821; (TS28, RNA in situ) PMID:16602821; 1 more
- Ralgapb: (TS23, RNA in situ) PMID:16602821; (TS28, RNA in situ) PMID:16602821
- Ramp1: (TS28, knock-in reporter) PMID:24194600
- Ranbp1: (TS28, RT-PCR) PMID:14614146; (TS28, immunohistochemistry) PMID:14614146
- Ranbp2: (TS28, knock-in reporter) PMID:24194600
- Rap1gds1: (TS28, RNA in situ) PMID:15226823
- Rap2b: (TS28, knock-in reporter) PMID:24194600
- Rapgef1: (TS28, knock-in reporter) PMID:24194600
- Rapsn: (TS23, RNA in situ) PMID:16602821; (TS28, RNA in situ) PMID:16602821
- Rara: (TS26, RT-PCR) PMID:14967906; (TS24, RT-PCR) PMID:14967906; 2 more
- Rars1: (TS22, RNA in situ) PMID:14681479
- Rasa1: (TS28, knock-in reporter) PMID:24194600
- Rasa3: (TS28, RNA in situ) PMID:15226823; (TS28, knock-in reporter) PMID:24194600
- Rasd1: (TS28, knock-in reporter) PMID:24194600
- Rasgrf1: (TS28, RNA in situ) PMID:16602821; (TS23, RNA in situ) PMID:16602821; 2 more
- Rasl10b: (TS28, knock-in reporter) PMID:17984325
- Rassf10: (TS26, RT-PCR) PMID:32047266; (TS27, RT-PCR) PMID:32047266; 1 more
- Rb1: (TS28, western) PMID:12502747
- Rbck1 (RanBP-type and C3HC4-type zinc finger containing 1): (TS28, RNA in situ) PMID:16602821; (TS23, RNA in situ) PMID:16602821
- Rbfox1: (TS28, RT-PCR) PMID:32431595; (TS28, immunohistochemistry) PMID:11471052; 5 more
- Rbfox2: (TS28, northern) PMID:9185665
- Rbfox3: (TS28, immunohistochemistry) PMID:26063905; (TS28, immunohistochemistry) PMID:18651664; 8 more
- Rbl2: (TS28, knock-in reporter) PMID:24194600
- Rbm11: (TS27, RT-PCR) PMID:21984414; (TS21, RT-PCR) PMID:21984414; 2 more
- Rbm22: (TS28, knock-in reporter) PMID:24194600
- Rbm34: (TS28, knock-in reporter) PMID:24194600
- Rbm39: (TS28, RNA in situ) PMID:16602821; (TS23, RNA in situ) PMID:16602821
- Rbm4: (TS22, RNA in situ) PMID:14681479
- Rbm4b: (TS28, knock-in reporter) PMID:24194600
- Rbms1: (TS28, knock-in reporter) PMID:24194600; (TS23, RNA in situ) PMID:16602821; 1 more
- Rbp1: (TS28, RNA in situ) PMID:16602821; (TS23, RNA in situ) PMID:16602821
- Rbp4 (retinol binding protein 4, plasma): (TS28, RNA in situ) PMID:16602821; (TS28, knock-in reporter) PMID:24194600; 1 more
- Rcan1: (TS22, RNA in situ) PMID:14681479
- Rcan2: (TS28, RNA in situ) PMID:16602821; (TS23, RNA in situ) PMID:16602821
- Rcc2 (regulator of chromosome condensation 2): (TS28, knock-in reporter) PMID:24194600
- Rcn1: (TS22, RNA in situ) PMID:21440680
- Rcor2: (TS24, RNA in situ) PMID:11578870; (TS28, RNA in situ) PMID:16602821; 2 more
- Rdh10: (TS22, RT-PCR) PMID:18399539
- Rdh13: (TS22, RNA in situ) PMID:14681479
- Rdx: (TS28, knock-in reporter) PMID:24194600; (TS28, RNA in situ) PMID:23229862
- Rec8: (TS22, RNA in situ) PMID:14681479
- Reep1: (TS26, RNA in situ) PMID:24051375; (TS27, RNA in situ) PMID:24051375
- Reln: (TS28, RNA in situ) PMID:16602821; (TS25, RNA in situ) PMID:10328932; 10 more
- Rer1: (TS28, knock-in reporter) PMID:24194600
- Rere (arginine glutamic acid dipeptide (RE) repeats): (TS28, immunohistochemistry) PMID:24466353; (TS27, immunohistochemistry) PMID:24466353; 3 more
- Resp18: (TS28, RNA in situ) PMID:16602821; (TS23, RNA in situ) PMID:16602821; 2 more
- Rest: (TS28, RNA in situ) PMID:16602821; (TS23, RNA in situ) PMID:16602821
- Ret: (TS28, RNA in situ) PMID:10860579; (TS28, RT-PCR)
- Retsat: (TS28, knock-in reporter) PMID:24194600
- Rev3l: (TS22, RNA in situ) PMID:14681479; (TS28, knock-in reporter) PMID:24194600
- Rexo1 (REX1, RNA exonuclease 1): (TS28, RNA in situ) PMID:16602821; (TS23, RNA in situ) PMID:16602821
- Rexo2: (TS28, knock-in reporter) PMID:24194600
- Rexo4: (TS28, knock-in reporter) PMID:24194600
- Rft1: (TS28, knock-in reporter) PMID:24194600
- Rfx1: (TS28, RNA in situ) PMID:15226823; (TS27, RNA in situ) PMID:15618518
- Rfx3 (regulatory factor X, 3 (influences HLA class II expression)): (TS27, RNA in situ) PMID:15618518
- Rfx7: (TS28, knock-in reporter) PMID:24194600; (TS22, RNA in situ) PMID:14681479
- Rfxank: (TS23, RNA in situ) PMID:16602821; (TS28, RNA in situ) PMID:16602821
- Rgl2: (TS28, RT-PCR)
- Rgma: (TS22, RNA in situ) PMID:15053976; (TS26, RNA in situ) PMID:14678836; 1 more
- Rgmb: (TS26, RNA in situ) PMID:14678836; (TS28, RNA in situ) PMID:14678836; 2 more
- Rgp1: (TS28, knock-in reporter) PMID:24194600
- Rgs2: (TS28, knock-in reporter); (TS28, RT-PCR)
- Rgs4: (TS28, RT-PCR); (TS28, knock-in reporter)
- Rgs5: (TS28, RT-PCR); (TS28, knock-in reporter)
- Rgs8: (TS23, RNA in situ) PMID:16602821; (TS28, RNA in situ) PMID:16602821
- Rgs9: (TS28, RNA in situ) PMID:16602821; (TS23, RNA in situ) PMID:16602821
- Rhbdl3: (TS28, RNA in situ) PMID:16602821; (TS28, knock-in reporter) PMID:24194600
- Rheb: (TS28, RNA in situ) PMID:16602821; (TS23, RNA in situ) PMID:16602821
- Rhoa: (TS23, RNA in situ) PMID:21267068
- Rhod: (TS28, RT-PCR)
- Rhoj: (TS28, RNA in situ) PMID:16602821; (TS23, RNA in situ) PMID:16602821
- Rian: (TS23, RNA in situ) PMID:16602821; (TS28, RNA in situ) PMID:16602821
- Ric8a: (TS28, knock-in reporter) PMID:24194600
- Ric8b: (TS28, knock-in reporter) PMID:24194600
- Rida: (TS28, RT-PCR)
- Rilpl2: (TS28, knock-in reporter) PMID:24194600
- Rimkla: (TS28, northern) PMID:21454531
- Rimklb (ribosomal modification protein rimK-like family member B): (TS28, knock-in reporter) PMID:24194600
- Rims1: (TS28, RT-PCR) PMID:30995482
- Rims4: (TS23, RNA in situ) PMID:16602821; (TS28, RNA in situ) PMID:16602821
- Rin3: (TS28, knock-in reporter) PMID:24194600
- Ring1: (TS21, RNA in situ) PMID:16786585; (TS26, RNA in situ) PMID:16786585
- Rint1 (RAD50 interactor 1): (TS28, knock-in reporter) PMID:24194600
- Ripply3: (TS22, RNA in situ) PMID:12466854
- Rmp64: (TS28, knock-in reporter) PMID:24194600
- Rmst: (TS28, northern) PMID:20062813
- Rnase1: (TS28, RT-PCR)
- Rnaseh1: (TS28, RNA in situ) PMID:16602821; (TS23, RNA in situ) PMID:16602821
- Rnasel: (TS28, RNA in situ) PMID:15226823
- Rnaset2b: (TS28, knock-in reporter) PMID:24194600
- Rnd3: (TS28, RNA in situ) PMID:16602821; (TS23, RNA in situ) PMID:16602821
- Rnf10: (TS28, knock-in reporter) PMID:24194600
- Rnf11: (TS22, RNA in situ) PMID:14681479
- Rnf112: (TS28, knock-in reporter) PMID:24194600
- Rnf121: (TS28, knock-in reporter) PMID:24194600
- Rnf13: (TS28, knock-in reporter) PMID:24194600
- Rnf130: (TS23, RNA in situ) PMID:16602821; (TS28, RNA in situ) PMID:16602821
- Rnf133: (TS28, knock-in reporter) PMID:24194600
- Rnf149: (TS22, RNA in situ) PMID:14681479
- Rnf166: (TS28, RNA in situ) PMID:33130818
- Rnf187 (ring finger protein 187): (TS27, RNA in situ) PMID:15618518
- Rnf19a: (TS27, RNA in situ) PMID:15618518
- Rnf2 (ring finger protein 2): (TS21, RNA in situ) PMID:16786585; (TS26, RNA in situ) PMID:16786585
- Rnf20: (TS28, RNA in situ) PMID:15226823
- Rnf25: (TS28, knock-in reporter) PMID:24194600
- Rnf31: (TS28, knock-in reporter) PMID:24194600
- Rnf4: (TS27, RNA in situ) PMID:15618518
- Rnft2 (ring finger protein, transmembrane 2): (TS28, knock-in reporter) PMID:24194600
- Rnmt: (TS28, knock-in reporter) PMID:24194600
- Rnpepl1: (TS28, RNA in situ) PMID:16602821; (TS23, RNA in situ) PMID:16602821
- Robo2: (TS23, RNA in situ) PMID:16602821; (TS28, RNA in situ) PMID:16602821
- Robo3 (roundabout guidance receptor 3): (TS22, immunohistochemistry) PMID:30697732; (TS24, immunohistochemistry) PMID:30697732
- Rogdi: (TS28, RNA in situ) PMID:16602821; (TS28, RNA in situ) PMID:38172607; 1 more
- Rora: (TS26, immunohistochemistry) PMID:19217896; (TS28, RT-PCR) PMID:28588446; 24 more
- Rorb: (TS22, RNA in situ) PMID:17953485; (TS22, RNA in situ) PMID:14681479; 3 more
- Rp9: (TS28, knock-in reporter) PMID:24194600
- Rpl7l1: (TS28, knock-in reporter) PMID:24194600
- Rpp14: (TS22, RNA in situ) PMID:14681479
- Rpp25: (TS22, RNA in situ) PMID:14681479
- Rprd1b: (TS28, western) PMID:22264791
- Rps25: (TS23, RNA in situ) PMID:16602821; (TS28, RNA in situ) PMID:16602821
- Rps27: (TS28, RNA in situ) PMID:16602821; (TS23, RNA in situ) PMID:16602821
- Rps29: (TS28, RT-PCR)
- Rps4x: (TS28, RT-PCR)
- Rps6ka1: (TS23, RNA in situ) PMID:16602821; (TS28, RNA in situ) PMID:16602821
- Rps6ka2: (TS22, RNA in situ) PMID:14681479
- Rps6ka3: (TS23, RNA in situ) PMID:16602821; (TS28, RNA in situ) PMID:16602821
- Rps6kl1: (TS28, knock-in reporter) PMID:24194600
- Rpsa: (TS28, RT-PCR)
- Rptor: (TS28, RNA in situ) PMID:16602821; (TS23, RNA in situ) PMID:16602821
- Rr562: (TS21, RNA in situ) PMID:11874916
- Rr563: (TS21, RNA in situ) PMID:11874916
- Rras: (TS28, RT-PCR)
- Rrm1: (TS22, RNA in situ) PMID:14681479
- Rrm2: (TS22, RNA in situ) PMID:14681479
- Rrm2b: (TS22, RNA in situ) PMID:14681479
- Rrp15: (TS28, RNA in situ) PMID:17163456
- Rrp8: (TS23, RNA in situ) PMID:16602821; (TS28, RNA in situ) PMID:16602821; 1 more
- Rsad1 (radical S-adenosyl methionine domain containing 1): (TS28, knock-in reporter) PMID:24194600
- Rspo1 (R-spondin 1): (TS28, northern) PMID:14732490
- Rsrp1: (TS28, RNA in situ) PMID:16602821; (TS23, RNA in situ) PMID:16602821
- Rtf1: (TS28, RNA in situ) PMID:15226823
- Rtkn: (TS28, RT-PCR)
- Rtl1: (TS28, RT-PCR) PMID:33484574
- Rtl4: (TS28, RT-PCR) PMID:26402067
- Rtn1: (TS28, immunohistochemistry) PMID:33542915
- Rtn2 (reticulon 2 (Z-band associated protein)): (TS28, RNA in situ) PMID:16602821; (TS22, RNA in situ) PMID:14681479; 1 more
- Rtn3: (TS27, RNA in situ) PMID:15618518
- Rtn4: (TS27, RNA in situ) PMID:15618518; (TS28, RT-PCR) PMID:22860215
- Rtn4ip1: (TS28, knock-in reporter) PMID:24194600
- Rtn4r: (TS28, RNA in situ) PMID:14664809; (TS28, RT-PCR) PMID:14614146; 4 more
- Rtn4rl1: (TS28, RNA in situ) PMID:14664809
- Rtraf: (TS28, knock-in reporter) PMID:24194600
- Rubcn: (TS28, RNA in situ) PMID:16602821; (TS23, RNA in situ) PMID:16602821
- Rufy3: (TS28, RNA in situ) PMID:16602821; (TS23, RNA in situ) PMID:16602821
- Rundc1 (RUN domain containing 1): (TS28, RNA in situ) PMID:16602821; (TS23, RNA in situ) PMID:16602821
- Rundc3a: (TS28, knock-in reporter) PMID:24194600
- Runx1t1: (TS22, RNA in situ) PMID:14681479; (TS23, RNA in situ) PMID:16602821; 1 more
- Runx2: (TS28, RT-PCR) PMID:19121369
- Runx3: (TS27, RNA in situ) PMID:15618518
- Rxfp3: (TS24, RNA in situ) PMID:15351514; (TS26, RNA in situ) PMID:15351514
- Rxra: (TS26, RT-PCR) PMID:14967906; (TS22, RT-PCR) PMID:14967906; 1 more
- Rxrg: (TS27, RNA in situ) PMID:15618518; (TS22, RNA in situ) PMID:14681479
- Ryk: (TS22, RNA in situ) PMID:14681479; (TS28, RT-PCR)
- Ryr1 (ryanodine receptor 1, skeletal muscle): (TS28, RT-PCR) PMID:7832748; (TS26, RT-PCR) PMID:7832748; 3 more
- Ryr2: (TS28, knock-in reporter) PMID:24194600
- Ryr3: (TS28, RT-PCR) PMID:8898078
- S100a1: (TS28, western) PMID:24239551
- S100a10: (TS22, RNA in situ) PMID:14681479; (TS28, RNA in situ) PMID:16602821; 1 more
- S100b: (TS28, western) PMID:24239551; (TS27, immunohistochemistry) PMID:19544582; 1 more
- S1pr1 (sphingosine-1-phosphate receptor 1): (TS28, RNA in situ) PMID:9226368; (TS28, RNA in situ) PMID:16602821; 1 more
- S1pr2: (TS28, RNA in situ) PMID:16602821; (TS23, RNA in situ) PMID:16602821
- S1pr3: (TS28, RNA in situ) PMID:16602821; (TS23, RNA in situ) PMID:16602821
- S1pr4: (TS23, RNA in situ) PMID:16602821; (TS28, RNA in situ) PMID:16602821; 1 more
- S1pr5: (TS28, RNA in situ) PMID:16602821; (TS23, RNA in situ) PMID:16602821
- Saa3: (TS28, knock-in reporter) PMID:24194600
- Sacm1l (SAC1 suppressor of actin mutations 1-like (yeast)): (TS28, knock-in reporter) PMID:24194600
- Sall2: (TS28, RNA in situ) PMID:16602821; (TS23, RNA in situ) PMID:16602821; 1 more
- Sall4: (TS28, RNA in situ) PMID:16602821; (TS23, RNA in situ) PMID:16602821
- Samd14: (TS28, RNA in situ) PMID:15226823
- Samd3: (TS22, RNA in situ) PMID:14681479; (TS22, RNA in situ) PMID:17953485
- Samd7: (TS28, RNA in situ) PMID:15226823
- Samd9l: (TS28, knock-in reporter) PMID:24194600
- Sap18: (TS27, RNA in situ) PMID:15618518
- Sapcd1: (TS28, knock-in reporter) PMID:24194600
- Sar1a (secretion associated Ras related GTPase 1A): (TS28, RNA in situ) PMID:15226823
- Sarm1: (TS28, RT-PCR) PMID:17724133
- Sarnp: (TS28, RNA in situ) PMID:15226823
- Sars1: (TS28, knock-in reporter) PMID:24194600
- Sart1 (squamous cell carcinoma antigen recognized by T cells 1): (TS28, knock-in reporter) PMID:24194600
- Sat1: (TS28, RNA in situ) PMID:15226823; (TS22, RNA in situ) PMID:14681479
- Satb1: (TS22, RNA in situ) PMID:14681479; (TS28, knock-in reporter) PMID:24194600
- Sbk1: (TS28, knock-in reporter) PMID:24194600; (TS22, RNA in situ) PMID:14681479
- Sbno1: (TS28, knock-in reporter) PMID:24194600; (TS28, RNA in situ) PMID:17045962
- Scaf4: (TS22, RNA in situ) PMID:12466854
- Scamp5 (secretory carrier membrane protein 5): (TS28, knock-in reporter) PMID:24194600
- Scd2: (TS22, RNA in situ) PMID:14681479
- Scg2: (TS23, RNA in situ) PMID:16602821; (TS28, RT-PCR); 3 more
- Scg3: (TS23, RNA in situ) PMID:21267068; (TS28, RT-PCR)
- Scn11a: (TS28, RT-PCR)
- Scn9a: (TS28, RT-PCR)
- Scpep1: (TS28, RNA in situ) PMID:16602821; (TS23, RNA in situ) PMID:16602821
- Scrg1: (TS28, northern) PMID:11087671
- Scrn1: (TS28, RNA in situ) PMID:16602821; (TS23, RNA in situ) PMID:16602821
- Scrt1: (TS23, RNA in situ) PMID:16602821; (TS28, RNA in situ) PMID:16602821
- Scrt2: (TS23, RNA in situ) PMID:16602821; (TS28, RNA in situ) PMID:16602821
- Sct: (TS22, RNA in situ) PMID:15661652; (TS24, immunohistochemistry) PMID:15661652; 2 more
- Sdc4: (TS28, knock-in reporter) PMID:24194600
- Sdcbp: (TS23, RNA in situ) PMID:16602821; (TS28, RNA in situ) PMID:16602821
- Sdf4: (TS28, RT-PCR)
- Sdha: (TS28, knock-in reporter) PMID:24194600; (TS22, RNA in situ) PMID:14681479; 1 more
- Sdhaf1: (TS28, knock-in reporter) PMID:24194600
- Sdhb: (TS22, RNA in situ) PMID:17626619; (TS22, RNA in situ) PMID:14681479
- Sdhc: (TS28, knock-in reporter) PMID:24194600; (TS22, RNA in situ) PMID:17626619
- Sdhd: (TS22, RNA in situ) PMID:14681479; (TS22, RNA in situ) PMID:17626619
- Sec23a (SEC23 homolog A, COPII coat complex component): (TS23, RNA in situ) PMID:16602821; (TS28, RNA in situ) PMID:16602821
- Sec63 (SEC63 homolog, protein translocation regulator): (TS28, knock-in reporter) PMID:24194600
- Secisbp2: (TS28, RNA in situ) PMID:15226823
- Sem1: (TS28, RT-PCR); (TS22, RNA in situ) PMID:14681479; 1 more
- Sema3a: (TS28, RNA in situ) PMID:16602821; (TS23, RNA in situ) PMID:16602821; 1 more
- Sema3b: (TS23, RNA in situ) PMID:16602821; (TS28, RNA in situ) PMID:16602821
- Sema3c: (TS23, RNA in situ) PMID:16602821; (TS28, RNA in situ) PMID:16602821; 1 more
- Sema3f: (TS28, RNA in situ) PMID:20006658; (TS22, RNA in situ) PMID:9875739; 3 more
- Sema4a: (TS28, RNA in situ) PMID:16602821; (TS23, RNA in situ) PMID:16602821
- Sema4b (sema domain, immunoglobulin domain (Ig), transmembrane domain (TM) and short cytoplasmic domain, (semaphorin) 4B): (TS23, RNA in situ) PMID:16602821; (TS28, RNA in situ) PMID:16602821
- Sema4d (sema domain, immunoglobulin domain (Ig), transmembrane domain (TM) and short cytoplasmic domain, (semaphorin) 4D): (TS27, RNA in situ) PMID:14534257; (TS28, knock-in reporter) PMID:24194600; 3 more
- Sema4f: (TS28, RNA in situ) PMID:21945643; (TS24, immunohistochemistry) PMID:21945643; 3 more
- Sema5a: (TS23, RNA in situ) PMID:16602821; (TS27, western) PMID:10318831; 5 more
- Sema6a: (TS28, RNA in situ) PMID:9204478; (TS27, RNA in situ) PMID:9204478
- Sema6c: (TS28, RT-PCR); (TS28, immunohistochemistry) PMID:17029982; 2 more
- Sema6d: (TS23, RNA in situ) PMID:16602821; (TS28, RNA in situ) PMID:16602821
- Sema7a (sema domain, immunoglobulin domain (Ig), and GPI membrane anchor, (semaphorin) 7A): (TS22, RNA in situ) PMID:14681479; (TS22, RNA in situ) PMID:21440680; 2 more
- Senp2: (TS23, RNA in situ) PMID:16602821; (TS28, RNA in situ) PMID:16602821
- Senp5: (TS28, western) PMID:34988397
- Septin1: (TS28, western) PMID:32146512
- Septin3: (TS28, RNA in situ) PMID:16602821; (TS23, RNA in situ) PMID:16602821
- Septin4: (TS28, RNA in situ) PMID:16602821; (TS23, RNA in situ) PMID:16602821
- Septin5: (TS22, RNA in situ) PMID:14681479; (TS28, RT-PCR) PMID:14614146; 1 more
- Septin6 (septin 6): (TS23, RNA in situ) PMID:16602821; (TS28, knock-in reporter) PMID:24194600; 1 more
- Septin7: (TS22, RNA in situ) PMID:14681479
- Serf1: (TS23, RNA in situ) PMID:16602821; (TS28, RNA in situ) PMID:16602821
- Serf2: (TS28, knock-in reporter) PMID:24194600
- Serpinb6a: (TS28, northern) PMID:9875564
- Serpine2: (TS21, RNA in situ) PMID:8306878; (TS24, RNA in situ) PMID:8306878; 4 more
- Serpinf1: (TS28, RNA in situ) PMID:16602821; (TS23, RNA in situ) PMID:16602821
- Serpinh1: (TS23, RNA in situ) PMID:16602821; (TS28, RNA in situ) PMID:16602821
- Sertad4b: (TS22, RNA in situ) PMID:14681479; (TS28, knock-in reporter) PMID:24194600
- Sesn1: (TS28, knock-in reporter) PMID:24194600
- Sesn2 (sestrin 2): (TS28, RNA in situ) PMID:16602821; (TS23, RNA in situ) PMID:16602821
- Setbp1: (TS23, RNA in situ) PMID:16602821; (TS28, RNA in situ) PMID:16602821
- Setd4: (TS22, RNA in situ) PMID:12466854
- Setd5: (TS22, RNA in situ) PMID:14681479
- Setd6: (TS28, knock-in reporter) PMID:24194600
- Setdb1: (TS28, RNA in situ) PMID:16602821; (TS23, RNA in situ) PMID:16602821
- Sez6: (TS28, RNA in situ) PMID:16602821; (TS23, RNA in situ) PMID:16602821
- Sez6l (seizure related 6 homolog like): (TS23, RNA in situ) PMID:16602821; (TS28, RNA in situ) PMID:16602821
- Sf1: (TS28, RNA in situ) PMID:16602821; (TS23, RNA in situ) PMID:16602821
- Sf3b1: (TS28, northern) PMID:11252167
- Sfn: (TS22, RNA in situ) PMID:14681479
- Sfrp1: (TS28, RNA in situ) PMID:16602821; (TS22, RNA in situ) PMID:14681479; 2 more
- Sfrp2: (TS22, RNA in situ) PMID:14681479; (TS23, RNA in situ) PMID:21267068
- Sfswap: (TS23, RNA in situ) PMID:16602821; (TS28, RNA in situ) PMID:16602821
- Sfxn1: (TS28, knock-in reporter) PMID:24194600
- Sfxn5: (TS28, knock-in reporter) PMID:24194600
- Sgip1: (TS28, RT-PCR) PMID:30995482
- Sgo1: (TS22, RNA in situ) PMID:21440680
- Sgpl1: (TS28, knock-in reporter) PMID:24194600; (TS22, RNA in situ) PMID:14681479
- Sgsm1: (TS28, immunohistochemistry) PMID:17509819; (TS28, RT-PCR) PMID:18784308
- Sgta: (TS28, knock-in reporter) PMID:24194600
- Sh3bgr (SH3-binding domain glutamic acid-rich protein): (TS22, RNA in situ) PMID:14681479
- Sh3gl2: (TS28, RNA in situ) PMID:10816441
- Sh3gl3: (TS28, RNA in situ) PMID:10816441
- Sh3glb1: (TS28, RT-PCR) PMID:23055939
- Sh3glb2: (TS23, RNA in situ) PMID:21267068
- Sh3rf1: (TS23, RNA in situ) PMID:21267068
- Sh3tc2: (TS28, knock-in reporter) PMID:24194600
- Shank2: (TS28, RT-PCR) PMID:30995482
- Shank3: (TS28, RNA in situ) PMID:25852484; (TS28, western) PMID:25852484
- Shc2: (TS28, western) PMID:15716419
- Shc3: (TS28, western) PMID:15716419; (TS28, RT-PCR)
- Shc4: (TS24, RNA in situ) PMID:22948967
- Shf: (TS28, knock-in reporter) PMID:24194600
- Shh: (TS25, RT-PCR) PMID:11748155; (TS28, knock-in reporter) PMID:24194600; 5 more

Structure: cerebellum
Identifier: EMAPA:17787
Parent terms: part of metencephalon alar plate
Child terms with annotated genes: cerebellum intraventricular portion (20); rest of cerebellum (632); cerebellum dorsal part (4); cerebellum lateral part (7); cerebellum layer (1321); cerebellum vermis (37); cerebellar hemisphere (12); cerebellum lobe (10); cerebellum white matter (159); cerebellum Purkinje cell cluster (45); cerebellum gray matter (922); cerebellum lobule (32); cerebellum fissure (1)
